larval brain neuropil glial cell
Drosophila melanogaster, Alliance of Genome Resources curated wild-type expression

Any neuropil glial cell (FBbt:00001303) that is part of some larval brain (FBbt:00001920).

Identifier: FBbt:00047857
Synonyms: larval pNPG of brain; primary neuropil glia of brain
Parent terms: is a larval neuropil glial cell; part of larval brain
Child terms with annotated genes: larval brain ensheathing glial cell (1); developing marginal glial cell (3)

Genes expressed here (1):
- yki (yorkie): (third instar larval stage, immunohistochemistry) PMID:22069188

Further genes annotated to more specific terms (4):
drl, gcm, gcm2, lama
